Gene list: capan2
Species: Homo sapiens
Database: Harmonizome dataset HPA Cell Line Gene Expression Profiles
Set type: cell line
Association: gene-cell line associations by differential expression of gene across cell lines
Measurement: gene expression by RNA-seq

High expression (1128):
RNF141 FAM3C TMEM35B PPP1R36 TMEM41B C4orf36 IFT172 FUT2 RARRES1 SLC20A2 TMCO4 CDC25C SLC35A1 C1GALT1C1 FUCA1 SIGIRR SFR1 ALG10B CXCR6 STX19 TM9SF3 CHID1 TMEM123 CCDC24 GALE
ST7-OT4 TBC1D3C CUL4B VMP1 C5orf15 DHRS12 LCN2 PLA2G12A MSLN TLR3 ZBED5 ARL6IP1 PIGG TMEM67 MUC1 LRRC66 PTPN1 ASCC1 BCO2 LINC01465 TRIP4 PARP4 TBC1D3H TMEM33 DTX2
NCEH1 ERN2 MIA2 SRI AKAP8 GRAMD1C SCD ERO1A ERG28 TMC5 SDCBP2 LOXL4 C11orf71 SNX6 CLSTN1 COXFA4L3 MAT2A FBXL2 PSMD13 DNAH3 MGAT4B COPB1 OCIAD1 GJA9 GALNT7
ATAD1 KRTCAP3 TAF10 TMEM106B REEP3 RDH11 TMEM219 TTC34 PCSK7 GLG1 TGM2 STPG4 SKAP2 SCNN1A CISD2 PIGV TAPBPL ARHGAP12 MKRN2OS SLC44A4 SLC50A1 MUC20 GSTK1 MMRN2 NR1H3
BCL2L15 TBC1D3F RMDN2 ITGB4 OTUD1 CTNNAL1 CD46 MSMO1 SEMA4B ZDHHC20 FHIP1B TMBIM6 MUL1 SNCG MMP7 UPK3B ERAP2 VMA22 HMMR PIH1D2 AGBL2 LAMP1 GPATCH2L FBXO24 HACL2
ITGB6 ODAD1 SULT2B1 TMEM50A HSD17B11 TMEM53 EBP BAIAP3 TIPARP CTSD COX6B2 KLK6 CYP4F3 LRP10 BCL2L2-PABPN1 DRC1 ENTPD8 PEX14 TBC1D3B STK24 C4orf33 NHLRC3 MFSD8 CCDC146 CYP4F11
ATG9B NT5C3A APLP2 SACK1E SIAE TMX1 CFI NUDT12 GPAT3 TMEM161B TRIM66 TTC12 SPTLC1 MOB2 PLAAT4 PAQR7 CENPK POR FZD7 UBXN11 VWA5A ARL6IP6 ACTR3C H4C16 TCAIM
RBMS2 CCDC148 ELMO3 TACSTD2 NPTN THAP6 SPSB2 IFITM10 PPP1R1B SLC37A2 RNPEPL1 GPR35 MEAK7 HMGCL TMEM80 ALPK1 STYK1 C1orf116 RASA1 ADHFE1 UBAC2 ADAM28 ANO1 ERBIN SMIM15
CHRNA5 PSEN1 GSDMB SLC26A9 SMIM22 HEXA HSD17B7 KLHDC1 SP1 FDPS BROX PLEKHA7 RFT1 TMC4 PRPF18 B3GALT5 COL17A1 NEK11 RSRP1 RNF170 PLA2G10 VSTM2L ARFIP1 PADI1 GDPGP1
SMUG1 ARHGAP42 ADGRF1 B3GNT3 GOLM1 GALC MFSD11 HKDC1 FANK1 RDH5 TMEM42 JKAMP ZBED2 SLC16A4 IFT38 ATP9B SLC15A1 RNF207 TMEM176B PLAAT3 B3GALT4 STOML1 SERPINA1 PLBD1 TMEM218
ALG5 KLK10 TNNI3K CNGA1 RBM7 SPATA6L LAMA3 SLMAP UNC93B1 BTBD10 DNAJB12 RASSF7 GTF2F2 SUN1 KBTBD3 SPA17 SYPL1 RNF224 SLC38A6 GJB2 SUMF1 CMTM7 ECT2 PSENEN SGPP2
NET1 JRKL MVD RHBDL2 ZDHHC6 CFAP206 TSPAN1 LGR6 APP ERP44 WFDC2 TRIM21 ZSCAN31 SLC44A1 EXOC1 CLDN12 CCDC90B PLEKHS1 PBX4 SGK2 FTSJ1 DDOST FBXO34 MARCHF6 PCBD2
NDFIP2 PTGR2 LIPH MST1R TMEM254 CLDN11 GOLPH3L MESD CD151 EIF4G2 PROSER2 SPIDR TMEM139 HYI RHOF SLC27A1 ZNF487 GPRC5A CTAGE1 STN1 IL15RA HGSNAT IL23A NXPE2 HSF2BP
CMTM6 GSTO2 IL4R TALDO1 TMPRSS5 PDP1 ZFP62 BMP4 MALL BLOC1S1 STRA6 NHSL3 CALCOCO1 SCEL IFIT3 CYP51A1 PTPRA CAB39 SIDT2 MMEL1 DDX60 ADAM8 C5AR1 ALDH3A1 CIMIP5
CCDC122 SLC35D2 MBOAT2 FOXJ1 INPP4B COQ2 ANAPC16 DPY19L4 IFT80 UGT1A10 ECE1 LYPLA2 CTNNBIP1 TAB3 HNF4G TBC1D3 LAMC2 ZNF474 CYP3A5 ALS2CL ENKUR PLAT ALDH3B1 CFAP418 HMGCR
TMEM9B TNK2 SLC2A12 PER3 CD9 EPHX1 ANKRD22 SRMS SCCPDH SNX12 CHMP2B DHX32 MAT2B NSMCE1 PSME2 DRC10 HCAR1 FBXW10 CCNI2 TSPAN31 ADAM32 SMIM14 TMED10 INSIG2 FMO4
SULT1A4 PPP1R1C GET4 AMPD3 SMCO2 PPA2 PDIA4 NUDT13 WNT16 ELF3 ANKIB1 CA13 GDE1 GGH ZFYVE19 DHCR7 LPCAT3 CFAP43 ACSS2 SERPINB1 NOXO1 MUC13 PROM2 STARD4 IRAK2
CXCL14 FCHO2 SPATA25 EHF PACRGL MGST2 CYP4F12 BTBD8 AFAP1L2 MANF SLC60A1 TMED7 STEAP2 LMNTD2 RTN3 BIRC3 LRRC23 IGDCC4 GATD1 SUCLG2 ZNF19 XIAP SERINC5 TMPRSS4 CCDC6
CLDN4 PECR DHRS7 PLAU PAQR5 SULT1A3 SGPL1 CNKSR1 SORL1 MAGIX RER1 CKS1B PGAP3 ZW10 DCTD TMEM68 CCDC102A FAXDC2 WNT10A LAMTOR3 REEP5 FPGT-TNNI3K MICU1 PRKAG2 TNFRSF1A
ARL6IP5 ANO9 CASP6 JHY CNIH1 PIWIL1 NTSR1 YBX3 ADAMTS14 ERAP1 ITM2B DDX60L KLF5 CDC42SE2 WFDC3 RAMP1 DCUN1D4 SLC34A3 DHRS3 RAB11A TNNI2 VIPR1 ELOVL1 LLGL2 ITGB1
AGTRAP CRYBG2 EMC1 CYSRT1 CALML4 ARL4D REXO2 BATF2 STT3A SLC39A1 CLIC5 VSIR B3GNT7 GRAMD2B EDAR CHST6 ZMPSTE24 DSG2 SLC30A1 SLCO3A1 LRTOMT FBXW10B SEC16B TM9SF2 MAPK3
TAPBP WNT11 CGN TMEM129 PTK6 CLDN7 MED7 PDXK PSMB2 POLD4 TSPAN18 SMAD3 ARAP2 MLH3 ERV3-1 YY1 RAD51B PLAC8 TRIM8 CASP4 TMEM248 RNF149 C1RL MRPL52 UBD
SPTLC2 GPR87 SLPI SYCE1L SLC35A2 SLK DRC12 LAMB3 PALS1 TMBIM1 PNN MPZL3 NMT2 PDZK1IP1 SH3BP2 ZDHHC5 PPIC UXS1 MIA ANKAR ZC2HC1C METTL25B AMIGO2 SLC75A1 GJB3
FKBP2 ORMDL2 ANKRD61 TMEM187 UNC5A ZFYVE27 DNTTIP1 MYRF LPCAT2 CLDN9 PRTFDC1 ABCC3 TMEM128 MAGT1 TMEM144 XPA PIGC PHF11 CCDC186 FCHSD1 BRD4 ABHD14A-ACY1 IKBKB TMEM234 PTPRJ
LRP5 PWWP2A RHNO1 RAB2A TKT KIAA0319L SLC49A3 KCTD3 TRAPPC6B MYL5 PHACTR3 PSCA VILL TRIM7 RRAS SLC16A13 BFSP1 CYP4V2 ANXA3 MAML2 ITCH ZNF341 CDC42EP5 TNFRSF14 CHP1
STEAP4 TMEM44 AK7 ME3 GANAB C16orf46 NRG4 OSBPL3 DHRS4-AS1 DERA PFKFB3 THBD TYMP MROH1 MUC4 PGLS GBA1 HOXA3 TJP3 NPEPPS FGFBP1 STK16 NECAP2 VTI1A DKFZP779L1853
VWA1 FOXH1 ABHD11 CD40 CLIP4 CTSH FBXL17 ATP10D SMIM7 CAPS L3MBTL1 ALPP SFT2D3 ADIPOR2 SUGT1 SYT8 TLR6 HSPA5 HSD17B13 CLCN6 VNN1 VIPAS39 HNF4A PEX11G NYNRIN
EREG NUMB MARVELD1 NAPRT MCMDC2 GLCE NOXA1 CAMK2N1 PTPN4 ATP6V1C1 DAGLA CDC50B CSNK1G3 LIMA1 TMEM245 ATG14 DNAJC15 CTR9 RCE1 METTL27 PRRG2 TMT1B PROC AMN1 PML
RARG PLIN4 EFHC2 FNDC11 ERVMER34-1 ETV7 CNGA4 SGMS2 PRELID2 LTBP3 CDC25B FAM3B SLC67A1 DAD1 OXTR ST14 NUP98 MRTFB CATSPER1 KHNYN SAV1 TGFA TRIP11 SUMF2 EPS8L2
SLC25A42 SERPINF2 NIT1 ACY1 HERPUD2 MCU RIC8A METAP1 CAPZB LNX1 KCTD5 BTC BAIAP2L1 LCN12 INF2 AGBL3 MTMR11 FAM186A STEAP1 PSORS1C1 LGALS3BP CIB1 DNAJC3 SIRT3 TMEM92
ESYT2 SNX1 MAOB ERICH6B ANXA9 ESAM CIMAP1B TINAGL1 GALNT5 SERPINA5 METTL3 N4BP2L2 CFAP96 TMEM59 TRIM31 LTBP2 PARP3 PITPNM3 LETM2 IQGAP3 CALB2 QTGAL SLC39A11 TMEM107 KLHL3
RNF26 NIPAL1 TGFB2 ABCD4 TUBB8 IRF1 SOCS6 TXK CMTR2 PIP4K2C HLA-DMA TNIP2 TMEM54 PAFAH1B2 NUBPL SLC39A4 RNF13 PPCS TCTN3 PTPRE EMP1 IL17RC MMP9 CATSPER3 MPZL2
AKAP3 FBXO4 ZDHHC7 IBA57-DT MECR PRSS8 LGALS3 TMPPE MANSC1 CAPG AZIN1 IDI1 TNFAIP2 PARP14 RUFY1 HDHD3 CYP4F2 ARHGEF10L CDH1 TMIE VPS13D C19orf33 NT5C CDON SLC52A3
EFCAB11 GBP4 TMEM165 PCDH1 SLC35F3 SMIM19 GIPC2 LFNG C8orf44 SAA1 IFI35 TM9SF1 TMEM185B HYAL2 SERINC2 NICN1 PROM1 LDLR FAF2 DNAH2 VASP PLK3 IRF9 PRSS22 COMMD4
LMOD3 LDLRAD2 FAAH2 IFIT2 LRRC8A SERPINB5 OTUB2 ZMYM1 ARHGAP26 SLC67A1-AS SLC25A35 HIBADH FUT3 GJA3 PDE11A CCDC191 CEACAM1 SLC35F5 CHKA GLRB DNAL1 OSBPL7 CDCP1 CXCL16 ALG1L1P
TFPI CREBZF WDR93 ADPRHL1 MORN1 STPG3 KHDC4 ING4 GAS8-AS1 TRAM1 MVP ZNF789 OCLN TM4SF1 TMEM87A STK3 SLC45A4 PSMA3 SFN FOLR1 GDA SLC26A7 TNNC1 TMEM179B SLC38A4
RRAD CASP8 SPACA9 HDGF TRIM16L PPARG CSPG4 ITGB5 EPCAM C19orf44 RIPK3 TRIM16 PDK4 SLC25A40 RNF19B BICDL2 EI24 NFE2L3 GNE PTTG1IP SCN5A FAM199X FLYWCH1 DTX4 TMEM267
PHLDB1 MET CTSC ACOT11 TCF7L2 CREG2 NME9 DHRS1 CEACAM5 MUC3A MGMT CDS1 IL7 C1GALT1 USP54 PERP STPG1 YIPF6 ACE INTS6 DNAI7 TM7SF3 NFKB1 TMC7 ADAP1
IFI27 PRPF40B PLS1 SLC10A7 FGD2 ERP27 DNAH5 SGMS1 LIPA TRMT5 NWD1 PIK3IP1 DVL1 UGT1A3 ERRFI1 ILK HELZ2 PHETA2 CDC14B ABHD17C RNF128 CLCF1 STK31 REPS2 SPCS3
HSPG2 MAP3K8 GPN2 PLEK2 TGIF1 SYT17 TMEM167A LTBR ANGPTL4 ACSL5 PARP8 PLEKHG6 CAV2 POU2F3 SERINC3 LRRC56 SCAMP1 SLC2A1 NBL1 SEC11A ABCC1 EVA1C NDE1 TNIP1 CTAGE9
TNFSF10 FGD5 DBP TEX264 LGALS9C NT5E MINDY1 OBSCN-AS1 AIFM2 ERCC5 CLDN10 RFXANK HLA-F LMBR1 KCNN4 RTEL1-TNFRSF6B GLB1L2 NAGPA POF1B OPTN S100A14 SOX30 ESRP1 ARRDC1 SMCO3
FERMT1 PFN4 IFITM1 SLC45A3 HOOK2 DUS2 LITAF ACBD5 ZDHHC9 AQP5 SPCS2 C1orf174 PLSCR1 CXCL2 IGFBP6 CIART SLC29A2 ZNF488 SMAD1 TMSB10 STK39 CGB3 PFKFB2 NEK2 IFITM3
CFAP184 MISO1 F3 NOSTRIN GGPS1 CRIP1 HSPA2 COTL1 TGFBI RNF103 CDC42BPA EPHX4 TEX22 TNFSF15 SIM2 IL32 CLEC16A PARP12 LRRN1 C11orf68 SNUPN STAT6 NAP1L4 CDA ADK
MSRB2 HGD RCAN3 PSMB10 PPCDC SQSTM1 IFIT1 KL MILR1 KLHL31 PGRMC2 ARHGEF16 WIZ KLF3 C10orf95 STX18 HOMEZ RYK AGRN TNFRSF21 CAPN1 PLSCR4 TTLL9 LYPD3 TMEM62
HSD17B4 ZNF436-AS1 KRT7 VXN ACKR4 AOC1 ANKMY2 BIRC2 C11orf65 DNAJA4 PARD6B KRABD1 LGALS9B EXD3 GLB1L LAD1 BKGD TNFRSF1B TRIM29 AGPAT2 CARF CHST4 SHH CIDEC ABCB8
ITGAV TRIM50 NR2F2

Low expression (1111):
SLC25A38, SLC6A4, A2M, OVGP1, AP4E1, ARL14EP, SERGEF, HPS5, TOP3A, PLCD4, RSPH9, API5, MAP3K3, SPECC1L, METTL16, SPTY2D1, ATG4D, SUPT6H, NT5DC3, RSKR, ZNF318, MAP6D1, MON2, PRDM4, DDHD1,
LIN7C, RNF111, HECTD4, SRF, LDHB, TRIM35, RHOT1, TAF1L, CLPP, EIF4ENIF1, CCT2, SMARCA4, MEA1, UBE2G2, RNF34, ZNF451, TTC28, TBC1D24, HNRNPM, SNX30, LTV1, ZNF136, ZNF79, DOP1A, ADARB1,
HIPK1, FEM1A, PRR14L, MIEF1, CSDE1, EIF2B4, XPOT, PRMT3, RBL1, SPAG5, CRADD, DRG1, DDX20, PDCL3, NSUN4, YEATS4, AOC3, GTF2A2, SAAL1, TP53RK, NXF1, LLPH, ZNF317, RABEP1, BLTP3B,
MED9, GABPB1, WDR47, NFX1, TRPV1, SMAD4, GTF2H1, RSBN1, THOC5, KDM4B, CAPRIN1, LIG3, NPIPA5, ANKRD13B, ASNSD1, SLC35D1, RBX1, GOLGA3, STRIP1, NDUFAF4, MTRF1L, DOCK11, PAAF1, TULP4, CHML,
NDUFAF1, PIN1, GDF11, KCNAB1, TAOK1, HSP90AB1, RWDD1, INKA1, HVCN1, RECK, GCAT, INTS10, PES1, TTC4, TRPM7, DHX33, NOL6, BLTP2, USP34, MED13L, VPS8, PEBP1, TTF2, POLDIP2, TIMM44,
NME2, DPH5, EEA1, KRI1, WDR46, HECTD3, USP8, ZNF324, RTF1, ARPP19, TRAF6, ERAL1, RPUSD2, VPS18, MORC2, DCLRE1B, MSTO1, R3HCC1, ZBTB9, RNGTT, RAB11FIP3, TSLIG3B, VPS33A, SOD2, TRIM39,
GOSR1, GALK1, TIMM29, HIC2, DDX55, GATC, DAXX, UBE3A, WDR3, ABCF1, LRRC41, COX11, TP53INP2, NAT10, TTI2, EIF3G, ANAPC5, ATP5PB, FAM8A1, GLE1, SERBP1, ZBTB43, AFG3L2, POLR2F, CHPT1,
BCLAF1, PTPN11, LEO1, TOE1, SAP130, KCTD2, ALMS1, SEC11C, PFKL, SENP5, TRIR, POLR1C, RPF1, XPO5, NR1I3, NXPE3, TRMU, ZBED4, CDC5L, USP22, CKAP5, ZNF408, RSL24D1, TXN2, MFAP1,
PPAN, GLO1, ZNF689, YIPF1, TSTD2, SLC1A4, ELOF1, AMPD2, LRP5L, EIF2B1, CPS1, DHX16, C22orf39, BAHD1, COPS2, MAPK6, CSF1R, TCP10L, RSPH10B2, CD81, NLRP9, EFR3B, RFPL3S, SUSD5, BLOC1S5-TXNDC5,
ELMO1, VWA5B2, FOXD4L1, TSPAN7, PDE4B, QRICH2, ZNF644, KDM2B, SLC25A17, BYSL, POLDIP3, UBR3, PI4KA, EP400, CARM1, PLCG1, TNPO2, CABIN1, CACTIN, C6orf136, GNAZ, PDXP, MIB1, ZSCAN25, CRKL,
MRTFA, DCAF15, SHPRH, SYNJ1, ABITRAM, NKIRAS1, TRIM27, NOPCHAP1, CHST12, EIF3M, SLC51A, ZBTB24, CHAF1A, C1QBP, CILK1, SMCHD1, PIAS4, IPO13, BRAP, MLLT1, RNF10, NDUFV2, CORO6, CAPN7, ELAPOR1,
DOCK4, PPP1R10, RPS10, PRR3, UBA5, CBX2, KHSRP, SNX4, FAM168B, EVI5, EID2, ATP6V1B2, GIT1, ELMO2, ESS2, RNMT, CENPP, PIP5K1C, MPHOSPH9, GPS2, YBEY, ZYG11B, BLMH, ELP1, MCUR1,
VMA12, NARF, RTCB, PRPF8, RANBP2, PXK, UTP20, MDM2, GMNN, ZNF746, PSME4, MON1A, TCHP, PRRC2A, E2F3, POLR3H, CMTR1, TSG101, SYNCRIP, TOP3B, INKA2, COPRS, SERAC1, ABHD17A, RPL7L1,
PDHX, IFT20, NOL12, PTP4A1, GTF2F1, SSH2, C12orf75, ANKRD54, ZHX3, DEPDC5, DOT1L, SAXO6, POLR3D, GRPEL2, ASCC2, SMIM13, SRP14, MARCHF3, HSPD1, WARS2, FBXO30, ZNF557, RPAIN, RGPD2, RHOQ,
UNC119, USP24, TSLIG3A, VWCE, FKSG48, CASQ1, ZCCHC18, DOCK2, CYRIA, DLL4, CLEC11A, RIPOR2, TSPOAP1, GPR162, ADAMTS1, SLC12A5, RAB36, COL24A1, NPIPA7, SMG1, SMU1, GNAI3, CCDC34, ATP5F1D, SSX2IP,
SGTA, NCBP2, PTCH2, EXOSC3, SENP3, UQCC5, C2orf42, DAPK3, RAB35, HSF2, APTX, RBM15B, ADSL, ZNF17, DCXR, GSTM4, GPATCH11, ST13, RPL6, COA7, LRRC70, TBCD, ZSCAN29, REV3L, EIF2B3,
UBE3D, NSRP1, TRMT13, ZBTB39, PREP, PABIR1, COPS3, USP36, EIF4G1, FOXP4, BNIP2, PPP2R5D, SF3A2, RAVER1, MRPS18A, URB1, GIT2, WDR7, ZFYVE9, GAPVD1, SPP1, DENR, C19orf12, UBR2, TBPL1,
SFSWAP, RIOK1, CEBPG, UNC119B, FRS3, TEFM, ZZZ3, LATS1, GPN3, EIF3J, MICAL3, MAK16, HINT3, PPP1R12A, TMEM268, MFF, ZNF700, OGFOD1, POLR2I, BIRC6, ZNF106, RANBP6, H4C8, MRPL37, RELT,
OSBPL8, PSMC3, LRRC37B, COX10, BLTP3A, TBC1D23, KTI12, POM121C, BRD1, TOPORS, CCDC126, SLC25A11, NRDC, SLC29A1, KLHL11, POLR1B, CRLF3, RAB21, HCFC2, ATXN7L2, PKD1, TTL, LONP1, ADCY1, FAM209B,
MKRN3, DCLK2, JPH4, KCNK12, FILIP1, CHRNB2, PLXNA4, NRXN2, GPRIN3, COL15A1, MEI1, MTTP, ATP8A2, AGT, NEURL1, ELOVL4, BNC2, NFASC, SULT1B1, SNRPD1, ZNF566, BCAS2, PHLPP2, RPAP2, PITPNA,
EIF2B5, ZZEF1, EEF2, SEH1L, POGLUT1, PPTC7, MPHOSPH10, ZNF142, TUT4, ZNF121, SIKE1, ZNF770, CCDC107, SART3, EAF1, GLIPR2, RNF8, MUM1, RABGGTB, TMEM81, DIABLO, DHX57, NAP1L1, WDR91, INTS15,
HDGFL2, PWP1, CRY2, XPO7, WDR77, C4B, RMC1, HIRA, TUBB, SARS1, RP9, KATNA1, TDP2, EP300, C9orf78, NUFIP2, PHACTR1, ZKSCAN3, SNAP29, LCMT2, NUDT16L1, POLR3C, ZNF559, RSRC2, RPS19BP1,
GRK4, NPIPA1, MBD3, ATG2B, UBE2G1, RAB3D, FBXL12, SRBD1, SMG6, DDX51, RLIG1, ALKBH5, SCYL2, NUCB2, CHD4, TRIM33, TRIAP1, PRPF38B, QKI, ZNF460, TNS1, CIAPIN1, TAF13, RNF185, TP53I13,
TCF12, DCUN1D2, USP6, CHSY1, EXOC2, EIF2AK3, TBK1, RIC1, RANBP3, UCK1, CEP85L, GGA1, RPS15, C1orf52, XPNPEP3, TTLL11, ASH2L, TMEM205, PRKACA, ZNF407, ZBTB11, COQ3, WDR83, PLEKHA8, RNF167,
TIGD3, WDR18, DMXL1, ZCCHC7, MATCAP1, VAV3, TEX2, SESN1, DGKZ, ARID3A, TCP1, PITPNB, L3MBTL2, KBTBD8, ACACB, MRPL2, CNOT2, ATP6V0A2, ALDH1L2, TFIP11, ZNF567, TACC1, UTP6, ZNF527, POLR1E,
POP5, C19orf25, HSD17B1, ATP5F1A, FAM222A, INPP5E, THOC1, ZNF84, CSNK2B, SCAF8, MYSM1, NOL7, ARL6IP4, POLR3B, EIF4A2, MARK1, ADGRD1, SCUBE2, C3orf70, GALNT16, ST8SIA4, CNN1, UCN2, ENPP2, CRYAB,
GGT5, GRAP, ELOVL2, MTF2, EPM2A, ZCCHC24, CHD5, MRPL47, VPS39, THOP1, AARS2, TRIM26, BLOC1S6, EMD, NAPA, ENTPD1, LSM14B, TRRAP, GZF1, DNAJC24, UBR1, FANCE, SMARCE1, RAD54L2, MDN1,
TUBGCP5, STAG1, UFD1, FAM216A, ATAD2B, RING1, WDCP, ANKRD13A, AFG2B, DGCR6L, WASHC4, MPDZ, SNRPF, EWSR1, TTC21B, SLC25A51, FAM120B, PIK3C2A, NQO2, RAB3A, FAM78A, CHMP7, RTN4IP1, SNRPC, ZNF24,
IMMP1L, ATG13, METTL15, MCM3, ACAD11, SAFB, AP3D1, ZNF398, RGPD4, DDX5, AP1B1, ZNF177, KMT2D, PPIL1, MAPKAPK5, INVS, TLN1, CCDC117, SBNO1, YTHDC2, ORC1, FARSA, ATXN7L3B, NUP153, RRP36,
PPM1K, NAA25, HBS1L, FRS2, KIDINS220, ABHD15, SP2, ROCK1, GSTA4, UQCC6, ZNF561, SLX9, AMER1, SETD1B, NUP188, SLC5A6, CIAO1, DOP1B, USP49, YIF1B, LIN7B, C9orf72, ANKRD40, USF3, ABCF3,
ARHGDIA, RANBP1, ESCO1, CYFIP2, LSM7, BUB1B, MAST2, THAP3, GCDH, POPDC2, POLR2A, PCDH12, RAPGEF1, MLEC, DHX37, PFDN6, ZNF70, AOC2, UQCC2, C17orf100, TCEANC2, TMEM163, CNRIP1, HS6ST2, JSRP1,
APBA1, ZNF385B, ECM2, MLC1, GREM1, ANGPTL2, MYRIP, GPAT2, STK33, CHGB, MAGEA3, COL10A1, KIT, MAF, ARHGAP6, RUBCNL, RPS4Y1, ELP3, ASCC3, RAD9B, MCPH1, BAAT, CLASP2, MED1, QRSL1,
NFYB, RNF166, HNRNPUL2, PRG4, LSM2, ZSCAN5A, GRB2, ZNF322, DUS3L, AMD1, HTRA2, NARS1, TDG, RBM45, TPMT, DPY19L3, PSMC5, RFC5, ABT1, FBRSL1, ZNF414, FYN, USP14, MRPL54, PRPSAP2,
FLRT1, WDR62, ICE1, NELL2, DDX54, ECE2, CHUK, HMGXB4, STX16-NPEPL1, HELZ, MAPDA, ZNF333, EID1, RPL23A, ZNF540, CCDC137, ZNF627, NUP88, BOLA3, C3orf62, TTC17, VTA1, TTBK2, ZNF749, GLMN,
SAFB2, EIF4A1, CDC37, NOTCH1, UROD, AKIRIN2, SRM, FXR2, NOSIP, ARL2BP, NIBAN3, ZKSCAN8, POLR2E, TMED6, NUP43, NUP50, ZBTB21, KIAA1586, ATP8B2, LRRC59, ZNF443, SMARCB1, RYR3, MTMR10, ZNF764,
STXBP3, SF3B5, PRP4K, MTF1, URB2, BCL2, MAP3K7, KCTD20, CDK5R1, KIAA1328, PUM2, CAMKK2, GTPBP1, ZFP1, MADD, TBC1D2B, TBCC, TGFBR1, MLXIP, CHCHD4, KGD4, TNXB, SNAP23, RELL2, CCAR2,
KMT2B, SNRNP35, FBXO5, GADD45GIP1, NUDT3, GTF2H3, RPL17, UQCR10, DENND4B, VEGFA, CCDC136, MIER3, CAND1, ITGAL, GOLGA8G, GOLGA8F, UNC5C, ACSBG2, PCDH10, LYL1, CAGE1, CSTA, MAP3K15, EDNRB, FITM1,
FSTL4, GALNT13, PIEZO2, ITIH3, PEG3, NRXN3, ATOH8, SHISA7, C9orf152, IPCEF1, GFRA1, SYCP2L, SHC3, ARHGAP9, AMPH, SEMA3D, SLC2A5, ALDOB, SLC17A9, RELN, FOXN3, SLC25A3, TEX14, CDC34, CNOT9,
DTWD1, DVL3, AMMECR1L, MAD2L1BP, RGPD1, RPS28, MTMR9, ICA1L, ASF1A, WDFY2, PLPBP, ISCA1, NOCT, BLOC1S5, STRADA, FBXO9, LAMTOR5, MTMR4, TAF1, ID3, METAP2, PHIP, SRSF11, SOBP, H4C11,
P2RX5-TAX1BP3, SRSF9, SNRPD3, C17orf75, ANKRD39, PHGDH, MTCL2, NBPF12, SYNE1, ITGAE, ZNF547, GOLGA8A, COPA, PEX16, NIM1K, ZDHHC17, PARPBP, TCF20, UBE2NL, PRPS1, DPY19L2, RPL12, H4C3, UQCRH, ZSWIM7,
DOHH, ITPRIP, CLASP1, ZNF14, ZNF275, UBE2N, ODF2, ZNF324B, EIF2AK4, VTN, TOMM22, ZFR, MPC1, CTU1, KLHL7, FOXD2, ITGB1BP1, SPART, SLIT1, ACOT7, KLHL18, RPS18, MRM3, SETMAR, TSR1,
KIAA1614, ZKSCAN2, ELAVL1, PSMD9, RAE1, EFTUD2, USP1, HECW2, ODC1, UBL5, MRPL12, KDM1B, DYM, PIGH, NEDD1, PLAGL2, OSBPL11, ZNF771, VARS1, QTRT1, PIK3R3, ALDH16A1, IRGQ, ZNF268, ILF3,
MRPL18, TMCC2, SERF2, TJAP1, CFAP410, C19orf53, ITPKA, DOCK10, NOC4L, ZNF791, YEATS2, TPST2, NFATC3, GOSR2, CSRNP2, SUCLG1, CPSF6, ACSS3, POU4F1, AFF2, KCNV2, ZNF626, FNDC8, MAGEA2B, EBF1,
PHOSPHO1, KCNJ13, TEX56P, CD33, CYGB, RNASE1, ABCA4, JCHAIN, SFTPB, DRICH1, SLC35G5, MAGEA2, PRELP, LYPD6B, SCN2A, ACTG2, ZSCAN5B, PLEK, CES1, TACR1, GPR85, CC2D2B, AK5, ERVW-1, DENND2A,
PRKCB, PNO1, IRAG2, ARHGEF6, USP9Y, NT5C3B, CSTF3, PSPN, HARS1, MIS12, MEIOC
